chemical compound accumulation: decreased (reactive oxygen species)
Candida albicans SC5314, Candida Genome Database phenotype annotations

Parent terms: is a chemical compound accumulation: decreased

Genes whose perturbation gives this phenotype (1):
- MCA1 (Ca(2+)-dependent cysteine protease): null, homozygous diploid, classical genetics, upon H2O2 treatment PMID:19049890
